Organism: Homo sapiens
Source: HGNC gene groups

Members (12):
BRCC3, COPS5, COPS6, EIF3F, EIF3H, MPND, MYSM1, PRPF8, PSMD14, PSMD7, STAMBP, STAMBPL1

Gene group: JAMM/MPN+ metallopeptidase family
Identifier: HGNC group 999
Parent terms: subgroup of Deubiquinating enzymes
